# arginine N-methyltransferase activity

Organism: Homo sapiens
Source: Harmonizome dataset GO Molecular Function Annotations 2025
Set type: molecular function
Association: gene-molecular function associations from curated gene annotations
Measurement: association by literature curation

Catalysis of the transfer of a methyl group from S-adenosyl-L-methionine to an amino group of an arginine residue. (Gene Ontology, GO_0016273)

Genes (9):
PRMT7, CARM1, PRMT6, PRMT3, PRMT1, PRMT2, PRMT5, FBXO11, PRMT9

Link: http://amigo.geneontology.org/amigo/term/GO:0016273
